# Human cyclovirus capsid protein

Organism: Homo sapiens
Source: Enrichr library Virus-Host PPI P-HIPSTer 2020
Set type: human proteins that interact, or are predicted to interact, with a virus or viral protein
Resource: http://phipster.org/

Genes (14):
- ATM (ATM serine/threonine kinase)
- B2M (beta-2-microglobulin)
- BRCA1 (BRCA1 DNA repair associated)
- DYNLL1 (dynein light chain LC8-type 1)
- DYNLL2 (dynein light chain LC8-type 2)
- ELAVL1 (ELAV like RNA binding protein 1)
- GRB2 (growth factor receptor bound protein 2)
- PFAS (phosphoribosylformylglycinamidine synthase)
- SRC (SRC proto-oncogene, non-receptor tyrosine kinase)
- STAT1 (signal transducer and activator of transcription 1)
- STAT3 (signal transducer and activator of transcription 3)
- TERF1 (telomeric repeat binding factor 1)
- TERF2 (telomeric repeat binding factor 2)
- VCAM1 (vascular cell adhesion molecule 1)
